Organism: Caenorhabditis elegans
Source: Alliance of Genome Resources disease annotations
Evidence codes: IEA electronic annotation

Associated genes (1):
- gpr-158 (G-protein coupled receptors family 3 profile domain-containing protein): implicated via orthology, IEA based on GPR179 (Hsa), Gpr179 (Mmu), gpr179 (Dre)

Disease: congenital stationary night blindness 1E
A congenital stationary night blindness characterized by autosomal recessive inheritance that has material basis in homozygous or compound heterozygous mutation in the GPR179 gene on chromosome 17q12.
Identifier: DOID:0110869
Synonyms: congenital stationary night blindness 1E autosomal recessive; congenital stationary night blindness, type 1E; CSNB1E; CSNB, complete, autosomal recessive; GPR179-related condition; GPR179-RELATED DISORDERS
Parent terms: is a congenital stationary night blindness; is a autosomal recessive disease
